Drug targets in DrugBank (Homo sapiens), drug, status and target genes

Eliglustat (approved): UGCG
Miglustat (approved): UGCG
Venglustat (status not stated): UGCG
6-hydroxyuridine-5'-phosphate (experimental): UMPS
1-(2-DEOXY-5-O-PHOSPHONO-BETA-D-ERYTHRO-PENTOFURANOSYL)-4-METHYL-1H-INDOLE (experimental): UNG
3-[(1E,7E)-8-(2,6-dioxo-1,2,3,6-tetrahydropyrimidin-4-yl)-3,6-dioxa-2,7-diazaocta-1,7-dien-1-yl]benzoic acid (experimental): UNG
4-[(1E,7E)-8-(2,6-DIOXO-1,2,3,6-TETRAHYDROPYRIMIDIN-4-YL)-3,6-DIOXA-2,7-DIAZAOCTA-1,7-DIEN-1-YL]BENZOIC ACID (experimental): UNG
5-Benzylacyclouridine (experimental): UPP1
(5S)-3-ANILINO-5-(2,4-DIFLUOROPHENYL)-5-METHYL-1,3-OXAZOLIDINE-2,4-DIONE (experimental): UQCRB, UQCRQ, UQCRC1, UQCRFS1, UQCR11, UQCR10, UQCRC2, CYC1, MT-CYB, UQCRH
(S)-famoxadone (experimental): UQCRB, UQCRQ, UQCRC1, UQCRFS1, UQCR11, UQCR10, UQCRC2, CYC1, MT-CYB, UQCRH
2-Nonyl-4-quinolinol 1-oxide (experimental): UQCRB, UQCRQ, UQCRC1, UQCRFS1, UQCR11, UQCR10, UQCRC2, CYC1, MT-CYB, UQCRH
5-Heptyl-6-hydroxy-1,3-benzothiazole-4,7-dione (experimental): UQCRB, UQCRFS1, UQCR10, CYC1, MT-CYB
6-Hydroxy-5-undecyl-4,7-benzothiazoledione (experimental): UQCRB, UQCRQ, UQCRC1, UQCRFS1, UQCR11, UQCR10, UQCRC2, CYC1, MT-CYB, UQCRH
Azoxystrobin (experimental): UQCRB, UQCRQ, UQCRC1, UQCRFS1, UQCR11, UQCR10, UQCRC2, CYC1, MT-CYB, UQCRH
METHYL (2Z)-3-METHOXY-2-{2-[(E)-2-PHENYLVINYL]PHENYL}ACRYLATE (experimental): UQCRB, UQCRQ, UQCRC1, UQCRFS1, UQCR11, UQCR10, UQCRC2, CYC1, MT-CYB, UQCRH
Ubiquinone Q2 (experimental): UQCRB, UQCRQ, UQCRC1, UQCRFS1, UQCR11, UQCR10, UQCRC2, CYC1, MT-CYB, UQCRH
Myxothiazol (experimental): UQCRC1
Coproporphyrin I (experimental): UROD
Coproporphyrinogen III (experimental): UROD
Ezutromid (status not stated): UTRN
Succinobucol (status not stated): VCAM1
Hyaluronic acid (approved): VCAN, C1QBP, HABP4, CD44, HABP2, IMPG2, TNFAIP6, NCAN, STAB2, ICAM1, LAYN, HMMR, HAPLN3, LYVE1, HAPLN1
CB-5083 (status not stated): VCP
PRLX 93936 (status not stated): VDAC3, VDAC2
(1R,3R)-5-[(2E)-3-{(1S,3R)-2,2,3-trimethyl-3-[6,6,6-trifluoro-5-hydroxy-5-(trifluoromethyl)hex-3-yn-1-yl]cyclopentyl}prop-2-en-1-ylidene]cyclohexane-1,3-diol (experimental): VDR, NCOA1
1,3-CYCLOHEXANEDIOL, 4-METHYLENE-5-[(2E)-[(1S,3AS,7AS)-OCTAHYDRO-1-(5-HYDROXY-5-METHYL-1,3-HEXADIYNYL)-7A-METHYL-4H-INDEN-4-YLIDENE]ETHYLIDENE]-, (1R,3S,5Z) (experimental): VDR, NCOA1
Alfacalcidol (approved, nutraceutical): VDR, CYP27B1, RXRA
CTA018 (status not stated): VDR, CYP24A1
Calcifediol (approved, nutraceutical): VDR
Calcipotriol (approved): VDR
Cholecalciferol (approved, nutraceutical): VDR
Curcumin sulfate (experimental): VDR, GSTP1, PPARG, ABCC5, CBR1
Dihydrotachysterol (approved): VDR
Doxercalciferol (approved): VDR
Eldecalcitol (status not stated): VDR
Elocalcitol (status not stated): VDR
Ergocalciferol (approved, nutraceutical): VDR, CACNG1
Inecalcitol (status not stated): VDR
Lexacalcitol (experimental): VDR
Paricalcitol (approved): VDR
